GO term: protein import into peroxisome matrix, translocation
Species: Danio rerio
Database: Gene Ontology annotations
Description: The process in which proteins are moved across the peroxisomal membrane into the matrix. It is likely that the peroxisome targeting sequence receptor remains associated with cargo proteins during translocation.
Identifier: GO:0016561
Synonyms: peroxisome matrix protein import, translocation; protein translocation during peroxisome matrix protein import; protein translocation during protein import into peroxisome matrix; protein translocation during protein transport into peroxisome matrix; protein transport into peroxisome matrix, translocation
Parent terms: is a intracellular protein transmembrane transport; part of protein import into peroxisome matrix
Aspect: biological process
Evidence codes: IBA biological aspect of ancestor

Genes annotated directly (1):
- pex5lb (peroxisomal biogenesis factor 5-like b): involved in, IBA
